Transcription factor: PRDM13 (PR/SET domain 13)
Species: Homo sapiens
Database: ChEA3 tissue library, pancreas
Content: genes co-expressed with the factor in samples of this tissue

Co-expressed genes (300):
SLC6A10P, CT476828.21, CT476828.5, SLCO1A2, SLC29A4P2, USP17L23, ZNF646P1, RP11-104C4.2, FAM90A2P, DUX4L34, ANTXRL, RP11-432M8.5, USP6, RP13-580B18.2, RP11-822E23.6, AC136616.1, REXO1L6P, OR10U1P, USP17L2, RP11-726G1.1, RP11-12A20.6, LMAN1L, AC008072.1, ABCD1P2, TTC24,
DMRTC2, TUBB8, FAM166AP6, NTRK3, DLGAP2, FOXD4L5, CHAT, SPATA31E1, CCDC144NL, PRR20A, PRR20B, PRR20D, PRR20E, TBC1D3P5, CH507-254M2.6, CDH8, USP17L15, SPATA31A3, FAM47DP, TBC1D28, COL20A1, FGF13, ZIC4, ROCK1P1, PRR20C,
CT476828.20, TEKTL1, ABCB10P1, NUP210P1, RP11-402K9.1, SPATA31E2P, KLF8, ERVW-1, SFTPB, AKR1B15, PPP1R26P2, DNAH11, GALR1, RP11-332P22.2, OR7E94P, UBQLN3, CYP4A11, EPS15P1, AC105342.1, RP11-169L17.3, PATE4, GOLGA8R, RP11-9J18.1, HLA-L, TBC1D29P,
GADL1, GOLGA8F, RP11-548K12.5, TCP10L3, IGFL4, APOL4, SLC14A2, NEGR1, KIAA2012, AL023806.1, TTC34, CCDC125, RP11-395L14.13, CETN1, GRIN2B, CYB5R5, SLC22A25, SHISA9, BPIFA3, MROH4P, CECR7, KLRD1, RARRES2P7, OR9G3P, UROC1,
KCNT1, CAPS2, DNM1P34, OPN1MW3, GJA8, ZNF670-ZNF695, RP11-486O13.3, MYORG, ZAN, AZGP1P1, SIGLEC21P, SULT1C5P, SPATA31B1P, ZKSCAN3, TOGARAM2, SRRM4, CYB5R4, LPA, ABCA9, TPH2, PRAMEF25, KYNU, RGR, SNRPCP18, FRMPD2,
USP17L7, MYCLP2, CFAP92, CLUHP5, SUCLG2P4, CHP2, TUBB8P5, OR11A1, LRTM2, OTOG, SALL1P1, KCNA1, DNAJB8, CPN2, ZNF200, ANKRD20A19P, DUX4L45, TEX9, RP11-231I13.2, SLC7A15P, KCNV1, POU2AF1, RP11-21C4.5, FPGT-TNNI3K, SHANK1,
DNM1P51, B4GALNT2, STK33, RP11-455G16.1, ALG11, ADCYAP1R1, PCDHA4, MED15P7, OR4A21P, SIGLEC29P, RP11-114H7.2, ZC3H11D, SHC4, KCNB1, ACSM5P1, OTOL1, SLC27A5, MTCO1P9, RBM22P6, CST9, MYO5BP3, PABPC1P12, ABCC11, BX004987.1, RP11-989E6.11,
RP5-1063M23.3, TPCN2, RP11-452D2.2, PCSK5, SPATA31A1, CYP2E1, MYH13, CLUHP11, RP5-1000K24.2, KATNAL2, HNRNPA1P54, ADH4, WTIP, RP11-536C10.21, CMSS1, CICP11, AC008132.13, GOLGA2P11, ADAMTS7P3, RDH16, CYP11B2, FAM166AP5, WDR89, LECT2, MGAT4C,
NXF4, BAGE2, INO80C, HTRA4, REXO1L1P, GOLGA6L22, LILRB5, MPP4, CNTN2, OR5D15P, SLC2A5, AC009299.4, ZNF519, SERPINA13P, PES1P1, UTS2B, RP11-10O17.1, C16orf78, KRT38, IRX6, PRAMENP, SPATA31D1, MTRFR, PLA2G2F, HM190170.1,
FP325317.1, NPAP1P4, NOBOX, SPATA31D2P, EPHA3, HELB, CLCNKB, C4BPB, PCARE, HERC2P4, OR4C4P, ABCG4, ZNF562, OR2T27, OLA1P3, MED9, FAM169BP, C12orf60, DNAAF4, LINC00680, RPL3L, CTCFL, RP11-124L9.2, OR2T3, CICP24,
BPIFB4, SIGLEC8, RP11-583F24.3, CICP20, MOXD2P, SPATA31D5P, RP11-546B8.6, CTD-2535P7.2, CICP13, WDR31, TRIM80P, GSTM2, GS1-590J6.2, OR4D6, ACSM2A, SPMIP8, ANKLE1, KCNN2, TTC7B, KLK3, MCF2L2, DUX4, BCRP3, KRT76, ARL10,
TLR12P, GOLGA8EP, DYNAP, POLR1HASP, MTND2P20, SMAD2, CACNG3, ZNF445, PRDM7, DRC11L, MRPS5, CASP10, KIN, CICP8, OR14C36, GOLGA6L4, RP13-150K15.1, DUX4L26, LRRTM4, KHDC3L, SMG1P7, EFCAB12, CYP4A22, FKBP4P8, CTBP2P3
